NONMMUG009928
Mus musculus, miEAA, NPInter mature

microRNAs (28):
mmu-miR-6413, mmu-miR-24-3p, mmu-miR-15b-5p, mmu-miR-503-5p, mmu-miR-425-5p, mmu-miR-876-5p, mmu-miR-15a-5p, mmu-miR-369-3p, mmu-miR-299b-3p, mmu-miR-142a-3p, mmu-miR-1907, mmu-miR-195a-5p, mmu-miR-497a-5p, mmu-miR-6342, mmu-miR-140-5p, mmu-miR-6901-5p, mmu-miR-6419, mmu-miR-299a-5p, mmu-miR-6410, mmu-miR-448-3p, mmu-miR-153-3p, mmu-miR-489-3p, mmu-miR-6353, mmu-miR-6361, mmu-miR-16-5p,
mmu-miR-5124b, mmu-miR-6369, mmu-miR-322-5p
